Organism: Homo sapiens
Source: miEAA, miRWalk GO mature

microRNAs (31):
- hsa-let-7a-5p
- hsa-let-7b-5p
- hsa-miR-1-3p
- hsa-miR-124-3p
- hsa-miR-135b-5p
- hsa-miR-146a-5p
- hsa-miR-149-5p
- hsa-miR-155-5p
- hsa-miR-17-5p
- hsa-miR-186-5p
- hsa-miR-18a-3p
- hsa-miR-18a-5p
- hsa-miR-192-5p
- hsa-miR-193b-3p
- hsa-miR-200a-3p
- hsa-miR-24-3p
- hsa-miR-26b-5p
- hsa-miR-30b-5p
- hsa-mir-31
- hsa-miR-31-5p
- hsa-miR-320a-3p
- hsa-miR-320b
- hsa-miR-335-5p
- hsa-miR-33a-5p
- hsa-miR-34a-5p
- hsa-miR-375-3p
- hsa-miR-455-3p
- hsa-miR-505-5p
- hsa-miR-663a
- hsa-miR-877-3p
- hsa-miR-92a-3p

microRNA set: GO0002076 osteoblast development
